Organism: Rattus norvegicus
Source: Reactome, Enrichment Map gene sets
Note: members projected from human orthologs

Genes (6):
Braf, Map2k1, Map2k2, Mapk1, Mapk3, Raf1

Pathway: Negative feedback regulation of MAPK pathway
Identifier: 10186557
